Organism: Sus scrofa
Source: Gene Ontology annotations
Aspect: molecular function
Evidence codes: IBA biological aspect of ancestor; IEA electronic annotation

Genes annotated directly (3):
- MAP2K6: enables, IEA; IBA
- MAP2K1: enables, IEA; IBA
- MAP2K2: enables, IEA; IBA

Genes annotated directly: enables, IEA (5):
MAP2K3 MAP2K4 MAP2K5 MAP2K7 PAK3

GO term: MAP kinase kinase activity
Catalysis of the concomitant phosphorylation of threonine (T) and tyrosine (Y) residues in a T-X-Y motif in the activation loop of a MAP kinase (MAPK) substrate.
Identifier: GO:0004708
Synonyms: ERK activator kinase activity; MAPK activator activity; MAPKK activity
Parent terms: is a protein serine/threonine/tyrosine kinase activity
